Gene list: BTK
Species: Homo sapiens
Database: Harmonizome dataset Kinase Library Tyrosine Kinome Atlas
Description: Bruton agammaglobulinemia tyrosine kinase. The protein encoded by this gene plays a crucial role in B-cell development. Mutations in this gene cause X-linked agammaglobulinemia type 1, which is an immunodeficiency characterized by the failure to produce mature B lymphocytes, and associated with a failure of Ig heavy chain rearrangement. Alternative splicing results in multiple transcript variants encoding different isoforms. [provided by RefSeq, Dec 2013] (NCBI Entrez Gene Database, 695)
Set type: kinase
Association: substrate-kinase associations from high-thorughput and low-thoroughput phosphoproteomics data
Measurement: protein expression by mass spectrometry

Genes (100):
LSM14B, CYP19A1, LILRB1, ARHGEF15, LOC102725035, NFYA, DAPP1, TCHP, ZNF169, LANCL1, UBE2E1, UBE2E2, UBE2E3, FHOD1, UBA7, VPS28, GMPPA, PTPRB, CKS2, TWF1, N4BP2, ANKZF1, DHX30, VCP, R3HCC1L,
ZCCHC3, SMG8, RPS29, KCNB1, MAGI1, COG3, MTOR, RDX, PPBP, RABGAP1L, ZC3HAV1L, CSNK2A2, MUC16, DPH6, RPL36AL, AP1AR, TCF25, GTF2E1, PTPRH, GEMIN8, NDUFB5, CKAP4, HAVCR1, PRMT3, FDFT1,
BCAS2, CPLANE1, OR8B4, CHD2, PDCD4, MTHFD1L, EGR1, DOK3, GIMAP4, ARAP3, THRB, ELP3, SNRNP200, CEP55, FBXO9, ARPC3, TEX2, SMC4, SH3GLB2, RBM25, PBX2, GCHFR, TWF2, MCRIP1, FHIT,
LYSMD2, NYAP2, CNOT9, MKI67, RIOK1, PSMC1, UTP18, RAB34, GDI1, NUMA1, AHCY, SLC6A8, TGFB1I1, ANXA6, ARHGEF16, RPS16, SIPA1L1, SLC4A8, ANKRD26, CHERP, FCRL6, PDXDC1, CEP89, PCYOX1, CMPK1
